PMC9554357-Table2.xlsx-Sheet1-co-up-regulated DEGs
Homo sapiens, Enrichr library Rummagene signatures

Study: PMC9554357
Set type: gene sets mined from supplementary tables of open-access papers
Resource: https://rummagene.com/

Labelled up (90):
ADAMTS2, AKR1B10, AKR1B15, ANLN, ARHGDIB, ARPC2, C3AR1, CAPG, CCNB1, CD52, CENPE, CENPF, CKS2, COL1A1, COL1A2, COL3A1, COL4A1, COL4A2, COL5A2, COL6A3, CRYAB, CTSB, CXCL5, CXCL6, FANCI,
FAP, FPR2, FPR3, FSTL1, FTH1, FXYD5, GPNMB, GPR34, GPX8, HSPA2, ITGAV, KIF4A, KIF4B, LAMB1, LDHB, LGALS1, LUM, LXN, LYZ, MARCKS, MCUB, MKI67, MMP7, MNDA, MPP1,
MS4A14, MS4A4A, MS4A4E, MS4A6A, MS4A6E, MYOF, NCAPG, NID2, NOP10, NPC2, NUSAP1, PCLAF, PKM, PLA2G7, PLXDC2, PRC1, PRR11, PTTG1, PTTG2, PTTG3P, PYHIN1, RACGAP1, RAD51AP1, RTL8A, RTL8B,
RTL8C, SFN, SLAMF8, SLC12A2, SNX6, SPARC, SPP1, TGFBI, TIMP2, TMSB10, TMSB4X, TOP2A, UBE2T, VIM, ZEB2
